# mesodermal cell differentiation

Organism: Homo sapiens
Source: Harmonizome dataset GO Biological Process Annotations
Set type: biological process
Association: gene-biological process associations from curated gene annotations
Measurement: association by literature curation

The process in which a relatively unspecialized cell acquires the specialized features of a mesoderm cell. (Gene Ontology, GO_0048333)

Genes (14):
- TAL1 (TAL bHLH transcription factor 1, erythroid differentiation factor)
- ITGB4 (integrin subunit beta 4)
- ITGB3 (integrin subunit beta 3)
- FGFR2 (fibroblast growth factor receptor 2)
- ITGA8 (integrin subunit alpha 8)
- HMGA2 (high mobility group AT-hook 2)
- KDM6B (lysine demethylase 6B)
- KDM6A (lysine demethylase 6A)
- ITGA3 (integrin subunit alpha 3)
- BMP4 (bone morphogenetic protein 4)
- ITGA2 (integrin subunit alpha 2)
- ITGB1 (integrin subunit beta 1)
- FOXF1 (forkhead box F1)
- INHBA (inhibin subunit beta A)

Link: http://amigo.geneontology.org/amigo/term/GO:0048333
